Gene set: lysosome localization (GO:0032418)
Species: Drosophila melanogaster
Database: FlyEnrichr library GO Biological Process GeneRIF Predicted zscore
Set type: genes predicted for the term from their co-expression with genes already linked to it

Genes (33):
- Graf (GTPase regulator associated with FAK)
- sau (sauron)
- Dd (Dullard)
- ens (ensconsin)
- Sara (Smad anchor for receptor activation)
- mop (myopic)
- raw (raw)
- babo (baboon)
- Pak (p21-activated kinase)
- pes (peste)
- Hr96 (Hormone receptor-like in 96)
- Pak3 (Pak3)
- Deaf1 (Deformed epidermal autoregulatory factor-1)
- aux (auxilin)
- hep (hemipterous)
- HDAC4 (Histone deacetylase 4)
- Sec6 (Secretory 6)
- GlcT (Glucosylceramide synthase)
- cpa (capping protein alpha)
- Stam (Signal transducing adaptor molecule)
- l(2)gd1 (lethal (2) giant discs 1)
- Hip14 (Huntingtin-interacting protein 14)
- puc (puckered)
- Jra (Jun-related antigen)
- Su(dx) (Suppressor of deltex)
- MTF-1 (Metal response element-binding Transcription Factor-1)
- CrebB (Cyclic-AMP response element binding protein B)
- cg (combgap)
- fray (frayed)
- Rab35 (Rab35)
- Rab6 (Rab6)
- RtGEF (Rho-type guanine nucleotide exchange factor)
- C3G (C3G guanyl-nucleotide exchange factor)
